SIGLEC10 (Homo sapiens): relations recorded in curated interaction databases

SIGLEC10 interacts with CD72 (IntAct/BioGRID) [PMID 28514442, 33961781]; ESR1 (IntAct/BioGRID) [PMID 28514442, 33961781]; FLNA (HPRD) [PMID 12055638]; HSPA5 (IntAct/BioGRID) [PMID 28514442, 33961781]; KIF14 (BioGRID) [PMID 31586073]; LGALS3BP (BioGRID) [PMID 25320078]; PTPN6 (IntAct/HPRD) [PMID 12163025]; PTRH2 (IntAct/BioGRID) [PMID 28514442, 33961781]; SIGLEC16 (IntAct/BioGRID) [PMID 28514442, 33961781]; TLR1 (IntAct) [PMID 25187624]; TLR3 (IntAct) [PMID 25187624]; TLR8 (IntAct) [PMID 25187624]; TMEM132A (IntAct/BioGRID) [PMID 28514442].